microRNA set: gland development (GO:0048732)
Species: Mus musculus
Database: miEAA, GO Annotations indirect mature

microRNAs (15):
- mmu-miR-129-5p
- mmu-miR-410-3p
- mmu-miR-375-3p
- mmu-miR-223-3p
- mmu-miR-344d-3p
- mmu-miR-466p-3p
- mmu-miR-344e-3p
- mmu-miR-374b-5p
- mmu-miR-182-5p
- mmu-miR-31-5p
- mmu-miR-96-5p
- mmu-miR-466c-3p
- mmu-miR-466b-3p
- mmu-miR-369-3p
- mmu-miR-124-3p
